Vibrio cholerae O1 biovar El Tor str. N16961: curated Gene Ontology annotations
Source: UniProt-GOA
Evidence codes: EXP inferred from experiment; IC inferred by curator; IDA direct assay; IEP expression pattern; IGI genetic interaction; IMP mutant phenotype; IPI physical interaction; ISS sequence or structural similarity; NAS non-traceable author statement

1-phosphofructokinase activity (molecular function, GO:0008662)
- fruk (1-phosphofructokinase): enables, ISS

2-dehydropantoate 2-reductase activity (molecular function, GO:0008677)
- panE (2-dehydropantoate 2-reductase): enables, ISS

23S rRNA pseudouridine(1911/1915/1917) synthase activity (molecular function, GO:0160140)
- rluD (Ribosomal large subunit pseudouridine synthase D): enables, ISS

23S rRNA pseudouridine(746) synthase activity (molecular function, GO:0160142)
- rluA (Dual-specificity RNA pseudouridine synthase RluA): enables, ISS

3',3'-cyclic GMP-AMP synthase activity (molecular function, GO:0140701)
- dncV (Cyclic GMP-AMP synthase): enables, IDA PMID:22500802; enables, EXP PMID:25131990

3-oxoacyl-[acyl-carrier-protein] reductase (NADPH) activity (molecular function, GO:0004316)
- fabG (3-oxoacyl-[acyl-carrier-protein] reductase FabG): enables, ISS

3-oxoacyl-[acyl-carrier-protein] synthase activity (molecular function, GO:0004315)
- fabF (3-oxoacyl-[acyl-carrier-protein] synthase 2): enables, ISS

ATP binding (molecular function, GO:0005524)
- rtxA (Multifunctional-autoprocessing repeats-in-toxin): enables, IDA PMID:23029200; enables, IDA PMID:16954226
- vgrG1 (Actin cross-linking toxin VgrG1): enables, ISS

CoA-dependent peptidyl-lysine N6-palmitoyltransferase activity (molecular function, GO:0140772)
- rtxA: enables, EXP PMID:29074776

D-glycero-beta-D-manno-heptose 1,7-bisphosphate 7-phosphatase activity (molecular function, GO:0034200)
- gmhB (D-glycero-beta-D-manno-heptose-1,7-bisphosphate 7-phosphatase): enables, ISS; enables, EXP PMID:25848029

DNA nuclease activity (molecular function, GO:0004536)
- dns (Extracellular deoxyribonuclease): enables, IMP PMID:1791765

DNA-binding transcription activator activity (molecular function, GO:0001216)
- VC_1049 (HTH lysR-type domain-containing protein): enables, IPI with RefSeq:NC_009457.1 PMID:11489126; enables, IPI with RefSeq:NC_009457.1 PMID:11972789; enables, IMP PMID:11972789
- VC_0665 (Sigma-54 factor interaction domain-containing protein): enables, IPI with RefSeq:NC_002505.1 PMID:25622616; enables, IMP PMID:25622616
- VC_A0952 (HTH luxR-type domain-containing protein): enables, IPI with RefSeq:NC_002505.1 PMID:25622616; enables, IMP PMID:25622616
- VC_2135 (Sigma-54 dependent response regulator): enables, IPI with RefSeq:NC_009457.1 PMID:15838043; enables, IMP PMID:15838043
- VC_2647 (Transcriptional regulator): enables, IPI with RefSeq:NC_009457.1 PMID:11489126; enables, IMP PMID:12897002

DNA-binding transcription factor activity (molecular function, GO:0003700)
- vspR (Transcriptional regulator VspR): enables, IMP PMID:22500802

DNA-binding transcription repressor activity (molecular function, GO:0001217)
- VC_1049: enables, IPI with RefSeq:NC_009457.1 PMID:11972789; enables, IMP PMID:11972789
- VC_1746 (HTH tetR-type domain-containing protein): enables, IPI with RefSeq:NC_012668.1 PMID:23144245; enables, IMP PMID:23144245
- VC_1130 (DNA-binding protein): enables, IPI with RefSeq:NC_009456.1 PMID:21169492; enables, IPI with RefSeq:NC_009457.1 PMID:21169492
- lexA (LexA repressor): enables, IPI with RefSeq:NC_002505.1 PMID:15664197
- VC_2647: enables, IPI with RefSeq:NC_002506.1 PMID:12897002

L-aspartate oxidase activity (molecular function, GO:0008734)
- nadB (L-aspartate oxidase): enables, ISS

L-phosphoserine phosphatase activity (molecular function, GO:0036424)
- VC_2345 (Phosphoserine phosphatase): enables, EXP PMID:25848029

N-acetylglucosamine-6-phosphate deacetylase activity (molecular function, GO:0008448)
- nagA (N-acetylglucosamine-6-phosphate deacetylase): enables, ISS

NAD binding (molecular function, GO:0051287)
- fabV (Enoyl-[acyl-carrier-protein] reductase [NADH] 1): enables, IDA PMID:18032386

NAD+-protein mono-ADP-ribosyltransferase activity (molecular function, GO:1990404)
- Cholera toxin: enables, NAS PMID:22069586

NADP binding (molecular function, GO:0050661)
- fabG: enables, ISS

acid-amino acid ligase activity (molecular function, GO:0016881)
- rtxA: enables, IDA PMID:23029200
- vgrG1: enables, ISS

acid-ammonia (or amide) ligase activity (molecular function, GO:0016880)
- VC_0775 (Condensation domain-containing protein): enables, IDA PMID:11112537

alanine racemase activity (molecular function, GO:0008784)
- bsrV (Broad specificity amino-acid racemase): enables, EXP PMID:24419381
- alr1 (Alanine racemase): enables, EXP PMID:24419381

amino-acid racemase activity (molecular function, GO:0047661)
- bsrV: enables, EXP PMID:24419381

arginine racemase activity (molecular function, GO:0047679)
- bsrV: enables, EXP PMID:24419381

aspartate-semialdehyde dehydrogenase (NADP+) activity (molecular function, GO:0004073)
- asd2 (Aspartate-semialdehyde dehydrogenase 2): enables, EXP PMID:12071715
- asd1 (Aspartate-semialdehyde dehydrogenase 1): enables, EXP PMID:12071715

aspartic-type endopeptidase activity (molecular function, GO:0004190)
- tcpJ (Prepilin leader peptidase/N-methyltransferase): enables, ISS

carboxy-lyase activity (molecular function, GO:0016831)
- nspC (Carboxynorspermidine/carboxyspermidine decarboxylase): enables, ISS

cyclic-guanylate-specific phosphodiesterase activity (molecular function, GO:0071111)
- cdgJ (Cyclic di-GMP phosphodiesterase CdgJ): enables, EXP PMID:20622061

cyclic-nucleotide phosphodiesterase activity (molecular function, GO:0004112)
- VC_A0931 (3'3'-cGAMP-specific phosphodiesterase 3): enables, IDA PMID:25837739
- VC_A0681 (3'3'-cGAMP-specific phosphodiesterase 1): enables, IDA PMID:25837739
- VC_A0210 (3'3'-cGAMP-specific phosphodiesterase 2): enables, IDA PMID:25837739

cysteine-type endopeptidase activity (molecular function, GO:0004197)
- rtxA: enables, IDA PMID:17464284; enables, IDA PMID:18845756; enables, IDA PMID:18591243

diamine N-acetyltransferase activity (molecular function, GO:0004145)
- speG (Spermidine N(1)-acetyltransferase): enables, IDA PMID:25623305

diguanylate cyclase activity (molecular function, GO:0052621)
- dncV: enables, IDA PMID:22500802
- VC_A0965 (GGDEF domain-containing protein): enables, IDA PMID:24490592

enoyl-[acyl-carrier-protein] reductase (NADH) activity (molecular function, GO:0004318)
- fabV: enables, IDA PMID:18032386

exopolyphosphatase activity (molecular function, GO:0004309)
- ppx (Exopolyphosphatase): enables, ISS

ferric-chelate reductase (NADH) activity (molecular function, GO:0140618)
- viuB (Ferric vibriobactin reductase ViuB): enables, ISS

galactose binding (molecular function, GO:0005534)
- ctxB (Cholera enterotoxin subunit B): enables, IMP PMID:15049684
- ctxA (Cholera enterotoxin subunit A): enables, IMP PMID:15049684

ganglioside GM1 binding (molecular function, GO:1905573)
- Cholera toxin: enables, NAS PMID:22069586

glucosamine kinase activity (molecular function, GO:0047931)
- gspK (Glucosamine kinase GspK): enables, IDA PMID:11850417

glutamine synthetase activity (molecular function, GO:0004356)
- glnAv (Glutamine synthetase): enables, ISS

glycerol kinase activity (molecular function, GO:0004370)
- glpK (Glycerol kinase): enables, ISS

glycyl-radical enzyme activating activity (molecular function, GO:0043364)
- nrdG (Anaerobic ribonucleoside-triphosphate reductase-activating protein): enables, ISS

high-affinity ferric iron transmembrane transporter activity (molecular function, GO:0015092)
- viuA (Ferric vibriobactin receptor ViuA): enables, ISS

host cell surface binding (molecular function, GO:0046812)
- ctxB: enables, IDA PMID:9232653

identical protein binding (molecular function, GO:0042802)
- tsiV3 (Antitoxin protein TsiV3): enables, IPI with UniProtKB:Q9KN41 PMID:24751834
- tcpN (TCP pilus virulence regulatory protein): enables, IPI with UniProtKB:P0C6D6 PMID:17283330
- msbA (ATP-dependent lipid A-core flippase): enables, IPI with UniProtKB:Q9KQW9 PMID:18024585
- epsD (Secretin GspD): enables, IPI with UniProtKB:P45779 PMID:20852644; enables, IPI with UniProtKB:P45779 PMID:21378198; enables, IPI with UniProtKB:P45779 PMID:28067918
- VC_A0025 (Citrate transporter-like domain-containing protein): enables, IPI with UniProtKB:Q9KNE0 PMID:23086149; enables, IPI with UniProtKB:Q9KNE0 PMID:26828963
- VC_2352 (Nucleoside permease): enables, IPI with UniProtKB:Q9KPL5 PMID:22407322
- hlyA (Hemolysin): enables, IPI with UniProtKB:P09545 PMID:19854900; enables, IPI with UniProtKB:P09545 PMID:22934938
- VC_1695 (Formate transporter FocA): enables, IPI with UniProtKB:Q9KRE7 PMID:20010838

inositol hexakisphosphate binding (molecular function, GO:0000822)
- rtxA: enables, IDA PMID:18845756; enables, IDA PMID:18591243; enables, IDA PMID:19465933

inositol monophosphate phosphatase activity (molecular function, GO:0052834)
- VC_0745 (Nus factor SuhB): enables, ISS

lipid binding (molecular function, GO:0008289)
- ctxA: enables, IDA PMID:25257027; enables, EXP PMID:25257027

lysine racemase activity (molecular function, GO:0018113)
- bsrV: enables, EXP PMID:24419381

magnesium ion binding (molecular function, GO:0000287)
- rtxA: enables, IDA PMID:23029200; enables, IDA PMID:16954226
- vgrG1: enables, ISS
- speG: enables, IDA PMID:25623305
- gmhB: enables, ISS

methionine racemase activity (molecular function, GO:0018111)
- bsrV: enables, EXP PMID:19762646; enables, EXP PMID:24419381

ornithine racemase activity (molecular function, GO:0050157)
- bsrV: enables, EXP PMID:24419381

peptidoglycan cross-bridge peptide endopeptidase activity (molecular function, GO:0061787)
- shyC (Peptidoglycan DD-endopeptidase ShyC): enables, IDA PMID:30782657
- shyA (Peptidoglycan DD-endopeptidase ShyA): enables, IDA PMID:23834664; enables, IDA PMID:30782657; enables, IDA PMID:32393643
- shyB (Peptidoglycan DD-endopeptidase ShyB): enables, IDA PMID:30782657

peptidoglycan glycosyltransferase activity (molecular function, GO:0008955)
- mrcB (Penicillin-binding protein 1B): enables, ISS
- mrcA (Penicillin-binding protein 1A): enables, ISS

peptidyl-lysine N6-palmitoyltransferase activity (molecular function, GO:0018031)
- rtxA: enables, IDA (has input UniProtKB:P63000; part of actin filament depolymerization) PMID:29074776

peptidyl-prolyl cis-trans isomerase activity (molecular function, GO:0003755)
- slyD (FKBP-type peptidyl-prolyl cis-trans isomerase SlyD): enables, IDA PMID:16388577

phosphorelay response regulator activity (molecular function, GO:0000156)
- toxR (Cholera toxin transcriptional activator): enables, IDA PMID:21542860

protein binding (molecular function, GO:0005515)
- tcpR (Toxin coregulated pilus biosynthesis protein R): enables, IPI with UniProtKB:P29480 PMID:17434972
- VC_A0042 (Cyclic di-GMP binding protein VCA0042): enables, IPI with UniProtKB:Q9KU70 PMID:18034161
- vgrG3 (Type VI secretion system spike protein VgrG3): enables, IPI with UniProtKB:Q9KN41 PMID:24751834
- tsiV3: enables, IPI with UniProtKB:Q9KN42 PMID:24751834
- VC_2499 (Uncharacterized protein): enables, IPI with UniProtKB:Q9KP51 PMID:30894747
- VC_0653 (cyclic-guanylate-specific phosphodiesterase): enables, IPI with UniProtKB:Q9KNC3 PMID:18034161
- lptC (Lipopolysaccharide export system protein LptC): enables, IPI with UniProtKB:Q9KP75 PMID:30894747; enables, IPI with UniProtKB:Q9KP76 PMID:30894747
- VC_2500 (Lipopolysaccharide export system permease protein LptF): enables, IPI with UniProtKB:Q9KP51 PMID:30894747
- ctxB: enables, IPI with UniProtKB:P01555 PMID:15049684
- epsM (Type II secretion system protein M): enables, IPI with UniProtKB:P45782 PMID:17921296
- tcpT (Toxin coregulated pilus biosynthesis protein T): enables, IPI with UniProtKB:P0C6D5 PMID:17434972
- rtxA: enables, IPI with UniProtKB:P68135 PMID:19015515
- ctxA: enables, IPI with UniProtKB:P01556 PMID:15049684; enables, IPI with UniProtKB:P17967 PMID:11290330; enables, IPI with UniProtKB:P08238 PMID:20667832
- epsL (Type II secretion system protein L): enables, IPI with UniProtKB:P41851 PMID:17921296
- higA-2 (Antitoxin HigA-2): enables, IPI with UniProtKB:Q9KMA6 PMID:28334932

protein histidine kinase activity (molecular function, GO:0004673)
- vxrA (Sensor histidine kinase VxrA): enables, ISS

protein homodimerization activity (molecular function, GO:0042803)
- nspC: enables, ISS
- hemF (Oxygen-dependent coproporphyrinogen-III oxidase): enables, ISS

protein-exporting ATPase activity (molecular function, GO:0008564)
- epsE (Type II secretion system ATPase E): enables, EXP PMID:27168165; enables, EXP PMID:15601709

pyridoxal phosphate binding (molecular function, GO:0030170)
- nspC: enables, ISS

ribonucleoside triphosphate phosphatase activity (molecular function, GO:0017111)
- VC_0702 (Inosine/xanthosine triphosphatase): enables, ISS

serine racemase activity (molecular function, GO:0030378)
- bsrV: enables, EXP PMID:24419381
- alr1: enables, EXP PMID:24419381

serine-type D-Ala-D-Ala carboxypeptidase activity (molecular function, GO:0009002)
- mrcB: enables, ISS
- mrcA: enables, ISS

serine-type peptidase activity (molecular function, GO:0008236)
- VC_1200 (Peptidase S1 domain-containing protein): enables, IMP PMID:24459146

siderophore uptake transmembrane transporter activity (molecular function, GO:0015344)
- viuA: enables, ISS

siderophore-iron transmembrane transporter activity (molecular function, GO:0015343)
- viuA: enables, ISS

succinate:fumarate antiporter activity (molecular function, GO:0005469)
- dcuC (Probable anaerobic C4-dicarboxylate transporter DcuC): enables, ISS

tRNA pseudouridine(32) synthase activity (molecular function, GO:0160151)
- rluA: enables, ISS

toxin activity (molecular function, GO:0090729)
- rtxA: enables, IDA PMID:11032799; enables, IDA PMID:17464284; enables, IDA PMID:19465933
- Cholera toxin: enables, NAS PMID:22069586

trans-2-enoyl-CoA reductase (NADH) activity (molecular function, GO:0050343)
- fabV: enables, IDA PMID:18032386

transaldolase activity (molecular function, GO:0004801)
- tal (Transaldolase): enables, ISS

transcription cis-regulatory region binding (molecular function, GO:0000976)
- VC_1049: enables, IPI with RefSeq:NC_009457.1 PMID:11489126; enables, IPI with RefSeq:NC_009457.1 PMID:11972789; enables, IMP PMID:11972789
- VC_1746: enables, IPI with RefSeq:NC_012668.1 PMID:23144245; enables, IMP PMID:23144245
- VC_0665: enables, IPI with RefSeq:NC_002505.1 PMID:25622616; enables, IMP PMID:25622616
- VC_A0952: enables, IPI with RefSeq:NC_002505.1 PMID:25622616; enables, IMP PMID:25622616
- VC_2135: enables, IPI with RefSeq:NC_009457.1 PMID:15838043; enables, IMP PMID:15838043
- VC_1130: enables, IPI with RefSeq:NC_009456.1 PMID:21169492; enables, IPI with RefSeq:NC_009457.1 PMID:21169492
- lexA: enables, IPI with RefSeq:NC_002505.1 PMID:15664197
- VC_2647: enables, IPI with RefSeq:NC_009457.1 PMID:11489126; enables, IPI with RefSeq:NC_002506.1 PMID:12897002; enables, IMP PMID:12897002

triacylglycerol lipase activity (molecular function, GO:0004806)
- hlyC (Triacylglycerol lipase): enables, ISS

zinc ion binding (molecular function, GO:0008270)
- gmhB: enables, ISS
- shyC: enables, ISS
- shyA: enables, IDA PMID:32393643
- shyB: enables, IDA PMID:18498110

DNA catabolic process (biological process, GO:0006308)
- dns: involved in, IMP PMID:1791765

DNA recombination (biological process, GO:0006310)
- recA (Protein RecA): involved in, IMP PMID:8058040

DNA repair (biological process, GO:0006281)
- recA: involved in, IMP PMID:8058040

N-acetylglucosamine catabolic process (biological process, GO:0006046)
- nagA: involved in, ISS

actin filament depolymerization (biological process, GO:0030042)
- rtxA: involved in, IDA PMID:23029200; involved in, IDA PMID:19015515; involved in, IDA PMID:15199181
- vgrG1: involved in, IDA PMID:17873062

cyclic nucleotide biosynthetic process (biological process, GO:0009190)
- dncV: involved in, IDA PMID:22500802

cyclic nucleotide catabolic process (biological process, GO:0009214)
- VC_A0931: involved in, IDA PMID:25837739
- VC_A0681: involved in, IDA PMID:25837739
- VC_A0210: involved in, IDA PMID:25837739

fatty acid biosynthetic process (biological process, GO:0006633)
- fabV: involved in, IDA PMID:18032386

fatty acid elongation (biological process, GO:0030497)
- fabG: involved in, ISS

glycerol metabolic process (biological process, GO:0006071)
- glpK: involved in, ISS

iron ion transmembrane transport (biological process, GO:0034755)
- viuA: involved in, ISS

isopeptide cross-linking (biological process, GO:0018262)
- rtxA: involved in, IDA PMID:15199181; involved in, IDA PMID:16954226; involved in, IDA PMID:11032799
- vgrG1: involved in, IDA PMID:17873062

isopeptide cross-linking via N6-(L-isoglutamyl)-L-lysine (biological process, GO:0018153)
- rtxA: involved in, IDA PMID:23029200; involved in, IDA PMID:19015515
- vgrG1: involved in, ISS

negative regulation of DNA-templated transcription (biological process, GO:0045892)
- vspR: involved in, IMP PMID:22500802
- VC_2647: involved in, IEP PMID:15978075

negative regulation of chemotaxis (biological process, GO:0050922)
- dncV: involved in, IDA PMID:22500802

negative regulation of phospholipid biosynthetic process (biological process, GO:0071072)
- fadR (Fatty acid metabolism regulator protein): involved in, IMP PMID:21771112

nor-spermidine biosynthetic process (biological process, GO:0045312)
- nspC: involved in, ISS

peptidoglycan catabolic process (biological process, GO:0009253)
- shyC: involved in, IDA PMID:30782657
- shyA: involved in, IDA PMID:23834664; involved in, IDA PMID:30782657; involved in, IC PMID:32393643
- shyB: involved in, IDA PMID:30782657

peptidoglycan turnover (biological process, GO:0009254)
- shyC: involved in, IDA PMID:30782657
- shyA: involved in, IDA PMID:30782657; involved in, IDA PMID:23834664; involved in, IC PMID:32393643
- shyB: involved in, IDA PMID:30782657

peptidoglycan-based cell wall organization (biological process, GO:0031504)
- shyC: involved in, IDA PMID:30782657
- shyA: involved in, IDA PMID:23834664; involved in, IDA PMID:30782657; involved in, IC PMID:32393643
- shyB: involved in, IDA PMID:30782657

phosphorylation (biological process, GO:0016310)
- gspK: involved in, IDA PMID:11850417

polyamine catabolic process (biological process, GO:0006598)
- speG: involved in, NAS PMID:25623305

positive regulation of DNA-templated transcription (biological process, GO:0045893)
- VC_0665: involved in, IEP PMID:21926235; involved in, IEP PMID:25622616
- VC_A0952: involved in, IEP PMID:25622616
- tcpP (Toxin coregulated pilus biosynthesis protein P): involved in, IGI with UniProtKB:A5F398 PMID:9435261
- VC_2467 (RNA polymerase sigma-E factor): involved in, IEP PMID:24733097
- VC_2614 (Cyclic AMP receptor protein): involved in, IEP PMID:24215877
- VC_2647: involved in, IEP PMID:19933826; involved in, IEP PMID:20053280

positive regulation of tyrosine phosphorylation of STAT protein (biological process, GO:0042531)
- ctxB: involved in, IDA PMID:21470923
- ctxA: involved in, IDA PMID:21470923

protein autoprocessing (biological process, GO:0016540)
- rtxA: involved in, IDA PMID:17464284; involved in, IDA PMID:18845756; involved in, IDA PMID:18591243

protein homotetramerization (biological process, GO:0051289)
- nagA: involved in, ISS

protein refolding (biological process, GO:0042026)
- slyD: involved in, IDA PMID:16388577

regulation of DNA-templated transcription (biological process, GO:0006355)
- toxR: involved in, IMP PMID:23982069

response to zinc ion starvation (biological process, GO:0120127)
- shyB: involved in, IEP PMID:30782657

siderophore biosynthetic process (biological process, GO:0019290)
- VC_0775: involved in, IDA PMID:11112537

siderophore-iron import into cell (biological process, GO:0033214)
- viuA: involved in, ISS

single-species biofilm formation (biological process, GO:0044010)
- nspC: involved in, IDA PMID:19196710

spermidine biosynthetic process (biological process, GO:0008295)
- nspC: involved in, ISS

stress response to metal ion (biological process, GO:0097501)
- shyB: involved in, IEP PMID:30782657

symbiont-mediated activation of host G protein-coupled receptor signal transduction (biological process, GO:0141104)
- ctxA: involved in, EXP PMID:15963708

unidimensional cell growth (biological process, GO:0009826)
- shyA: involved in, IMP PMID:23834664

vibriobactin metabolic process (biological process, GO:0019536)
- viuB: involved in, ISS

catalytic complex (cellular component, GO:1902494)
- ctxA: part of, NAS PMID:22069586; part of, IMP PMID:15049684
- ctxB: part of, NAS PMID:22069586; part of, IMP PMID:15049684

cell outer membrane (cellular component, GO:0009279)
- viuA: located in, ISS

cytoplasm (cellular component, GO:0005737)
- panE: located in, ISS
- glnAv: located in, ISS
- nrdG: located in, ISS
- sdhE (FAD assembly factor SdhE): located in, ISS
- hutX (Intracellular heme transport protein HutX): located in, EXP PMID:26807477
- viuB: located in, ISS
- rluD: located in, ISS
- dnaN (Beta sliding clamp): located in, ISS
- VC_0745: located in, ISS
- nadB: located in, ISS
- fruB (Multiphosphoryl transfer protein): located in, ISS

extracellular region (cellular component, GO:0005576)
- vgrG3: located in, EXP PMID:23341465
- tseL (Toxin TseL): located in, EXP PMID:23362380
- rtxA: located in, IDA PMID:11032799; located in, EXP PMID:15547287; located in, EXP PMID:11032799
- vgrG1: located in, EXP PMID:17873062
- prtV (Pre-pro-metalloprotease PrtV): located in, EXP PMID:18479458
- vasX (Toxin VasX): located in, EXP PMID:24348240
- vgrG2 (Type VI secretion system spike protein VgrG2): located in, EXP PMID:19131969
- hlyC: located in, ISS

host cell cytoplasm (cellular component, GO:0030430)
- vgrG1: located in, IDA PMID:17873062

host cell plasma membrane (cellular component, GO:0020002)
- rtxA: located in, IDA PMID:20212166; located in, EXP PMID:22044757

peptidoglycan-based cell wall (cellular component, GO:0009274)
- shyA: located in, IDA PMID:23834664

periplasmic side of plasma membrane (cellular component, GO:0098567)
- shyC: located in, IDA PMID:23834664

periplasmic space (cellular component, GO:0042597)
- bsrV: located in, EXP PMID:19762646
- copI (Copper-resistant cuproprotein CopI): located in, EXP PMID:22653946
- ctxB: located in, IMP PMID:15049684
- shyA: located in, IDA PMID:23834664; located in, IDA PMID:32393643
- shyB: located in, IC PMID:30782657
- dctP (C4-dicarboxylate-binding periplasmic protein DctP): located in, ISS
- ctxA: located in, IMP PMID:15049684

plasma membrane (cellular component, GO:0005886)
- vxrA: located in, EXP PMID:33753465
- dctM (C4-dicarboxylate TRAP transporter large permease protein DctM): located in, ISS
- epsI (Type II secretion system protein I): located in, ISS
- siaQ (Sialic acid TRAP transporter small permease protein SiaQ): located in, EXP PMID:22167185
- malF (Maltose/maltodextrin transport system permease protein MalF): located in, ISS
- epsH (Type II secretion system protein H): located in, ISS
- tcpJ: located in, ISS
- dcuC: located in, ISS
- malG (Maltose/maltodextrin transport system permease protein MalG): located in, ISS
- epsJ (Type II secretion system protein J): located in, ISS
- mtlA (PTS system mannitol-specific EIICBA component): located in, ISS
- epsE: located in, ISS
- epsK (Type II secretion system protein K): located in, ISS
- dctQ (C4-dicarboxylate TRAP transporter small permease protein DctQ): located in, ISS
- siaM (Sialic acid TRAP transporter large permease protein SiaM): located in, EXP PMID:22167185
- epsG (Type II secretion system core protein G): located in, ISS
- ppx: located in, ISS
- epsL: located in, ISS

protein-DNA complex (cellular component, GO:0032993)
- VC_1049: part of, IPI with RefSeq:NC_009457.1 PMID:11489126; part of, IPI with RefSeq:NC_009457.1 PMID:11972789; part of, IMP PMID:11972789
- VC_1746: part of, IPI with RefSeq:NC_012668.1 PMID:23144245; part of, IMP PMID:23144245
- VC_0665: part of, IPI with RefSeq:NC_002505.1 PMID:25622616; part of, IMP PMID:25622616
- VC_A0952: part of, IPI with RefSeq:NC_002505.1 PMID:25622616; part of, IMP PMID:25622616
- VC_2135: part of, IPI with RefSeq:NC_009457.1 PMID:15838043; part of, IMP PMID:15838043
- VC_1130: part of, IPI with RefSeq:NC_009456.1 PMID:21169492; part of, IPI with RefSeq:NC_009457.1 PMID:21169492
- lexA: part of, IPI with RefSeq:NC_002505.1 PMID:15664197
- VC_2647: part of, IPI with RefSeq:NC_009457.1 PMID:11489126; part of, IPI with RefSeq:NC_002506.1 PMID:12897002; part of, IMP PMID:12897002
